Organism: Mus musculus
Source: Gene Ontology annotations
Aspect: biological process
Evidence codes: IBA biological aspect of ancestor; IDA direct assay; IEA electronic annotation; IGI genetic interaction; IMP mutant phenotype; ISO sequence orthology; ISS sequence or structural similarity; NAS non-traceable author statement

Genes annotated directly (43):
- Gorasp1 (golgi reassembly stacking protein 1): acts upstream of or within, IMP PMID:24795147
- St3gal4 (ST3 beta-galactoside alpha-2,3-sialyltransferase 4): involved in, IEA; ISO
- Stt3b (STT3, subunit of the oligosaccharyltransferase complex, homolog B (S. cerevisiae)): involved in, NAS PMID:31831667; ISS; IBA; IEA; 1 more
- Alg8 (ALG8 alpha-1,3-glucosyltransferase): involved in, IMP PMID:28375157; ISS; IEA; ISO
- Frey1 (Frey regulator of sperm-oocyte fusion 1): acts upstream of or within, IMP PMID:36787362
- Mgat2 (mannoside acetylglucosaminyltransferase 2): acts upstream of or within, IMP PMID:12417412 | involved in, ISS; IBA; IEA; ISO
- Fut4 (fucosyltransferase 4): involved in, ISS; ISO
- Dpagt1 (dolichyl-phosphate N-acetylglucosaminephosphotransferase 1): involved in, IEA; ISO
- St3gal1 (ST3 beta-galactoside alpha-2,3-sialyltransferase 1): involved in, ISS
- Alg2 (ALG2 alpha-1,3/1,6-mannosyltransferase): acts upstream of positive effect, ISS; ISO
- St6gal1 (beta galactoside alpha 2,6 sialyltransferase 1): involved in, IDA PMID:22039275; ISS; IBA; IEA; 1 more
- Dolpp1 (dolichyl pyrophosphate phosphatase 1): involved in, IDA PMID:12198133; IBA
- Mgat4a (mannoside acetylglucosaminyltransferase 4, isoenzyme A): acts upstream of or within, IGI with Mgat4b PMID:20015870 | involved in, IBA
- Dolk (dolichol kinase): involved in, ISO
- Mgat5b (mannoside acetylglucosaminyltransferase 5, isoenzyme B): acts upstream of or within, IDA (occurs in brain) PMID:16413118 | involved in, IBA
- Mgat4b (mannoside acetylglucosaminyltransferase 4, isoenzyme B): acts upstream of or within, IGI with Mgat4a PMID:20015870 | involved in, IBA
- Ext2 (exostosin glycosyltransferase 2): acts upstream of or within positive effect, IDA (has input Ndst1) PMID:18337501
- Tmem165 (transmembrane protein 165): involved in, ISO
- Ostc (oligosaccharyltransferase complex subunit (non-catalytic)): involved in, IBA; ISO
- Entpd5 (ectonucleoside triphosphate diphosphohydrolase 5): acts upstream of positive effect, IMP PMID:21074248 | involved in, IBA
- Alg1 (ALG1 chitobiosyldiphosphodolichol beta-mannosyltransferase): acts upstream of positive effect, ISS
- Alg9 (ALG9 alpha-1,2-mannosyltransferase): involved in, IBA; IEA; ISO
- Ddost (dolichyl-di-phosphooligosaccharide-protein glycotransferase): involved in, NAS PMID:31831667; IEA; IBA; ISO
- Krtcap2 (keratinocyte associated protein 2): involved in, IBA; IEA; ISO
- Serpina1b (serine (or cysteine) preptidase inhibitor, clade A, member 1B): acts upstream of or within, IDA PMID:11961105
- Magt1 (magnesium transporter 1): involved in, NAS PMID:31831667; IBA; IEA; ISO
- Pate6 (prostate and testis expressed 6): acts upstream of or within, IDA PMID:18387948
- Serpina1a (serine (or cysteine) peptidase inhibitor, clade A, member 1A): acts upstream of or within, IDA PMID:11961105
- Dad1 (defender against cell death 1): involved in, NAS PMID:31831667; IBA; IEA; ISO
- Alg6 (ALG6 alpha-1,3-glucosyltransferase): acts upstream of or within, ISO | involved in, ISS; ISO
- Tusc3 (tumor suppressor candidate 3): involved in, NAS PMID:31831667; ISS; IBA; IEA; 1 more
- Ost4 (oligosaccharyltransferase complex subunit 4 (non-catalytic)): involved in, NAS PMID:31831667; IBA; IEA; ISO
- Mgat3 (mannoside acetylglucosaminyltransferase 3): acts upstream of or within, IMP (has input Bace1) PMID:25592972; IMP (has output PR:000044622) PMID:26467158
- Alg12 (ALG12 alpha-1,6-mannosyltransferase): involved in, IBA; IEA; ISO
- Alg10 (ALG10 alpha-1,2-glucosyltransferase): involved in, ISS; IBA
- Slc39a8 (solute carrier family 39 (metal ion transporter), member 8): acts upstream of, IMP PMID:28481222
- Alg14: acts upstream of positive effect, ISS; ISO
- Rpn1 (ribophorin I): involved in, NAS PMID:31831667; IBA; IEA; ISO
- Rpn2 (ribophorin II): acts upstream of or within, IMP PMID:18724378 | involved in, NAS PMID:31831667; IBA; IEA; ISO
- Cwh43 (cell wall biogenesis 43 C-terminal homolog): acts upstream of or within, IMP PMID:34380733; IMP (has input L1cam) PMID:34380733
- Alg13: acts upstream of positive effect, ISS; ISO
- Tmem258 (transmembrane protein 258): acts upstream of or within, IMP PMID:27974209 | involved in, NAS PMID:31831667; ISO
- Mgat5 (mannoside acetylglucosaminyltransferase 5): acts upstream of or within, IDA PMID:14561752; IMP (occurs in brain) PMID:16413118 | involved in, ISS; IBA; IEA; ISO

Genes annotated directly: involved in, ISS; IBA; IEA; ISO (4):
- B4galt1 (UDP-Gal:betaGlcNAc beta 1,4- galactosyltransferase, polypeptide 1)
- Mgat1 (mannoside acetylglucosaminyltransferase 1)
- Fut8 (fucosyltransferase 8)
- Stt3a (STT3, subunit of the oligosaccharyltransferase complex, homolog A (S. cerevisiae))

Genes annotated directly: involved in, ISS; IEA; ISO (10):
- Alg11 (ALG11 alpha-1,2-mannosyltransferase)
- Alg3 (ALG3 alpha-1,3- mannosyltransferase)
- Alg5 (ALG5 dolichyl-phosphate beta-glucosyltransferase)
- B4galt7 (beta-1,4-galactosyltransferase 7)
- Derl3 (Der1-like domain family, member 3)
- Fut9 (fucosyltransferase 9)
- Gorab (golgin, RAB6-interacting)
- Pgm3 (phosphoglucomutase 3)
- Rft1 (RFT1 homolog)
- Ube2j1 (ubiquitin-conjugating enzyme E2J 1)

Genes annotated directly: involved in, IBA (11):
- Gnptab (N-acetylglucosamine-1-phosphate transferase, alpha and beta subunits)
- Mgat4e (MGAT4 family, member E)
- Entpd6 (ectonucleoside triphosphate diphosphohydrolase 6)
- Pmm2 (phosphomannomutase 2)
- Mgat4f (MGAT4 family, member F)
- Mgat4c (MGAT4 family, member C)
- Pmm1 (phosphomannomutase 1)
- Mogs (mannosyl-oligosaccharide glucosidase)
- Mgat4d (MGAT4 family, member D)
- Uggt1 (UDP-glucose glycoprotein glucosyltransferase 1)
- Uggt2 (UDP-glucose glycoprotein glucosyltransferase 2)

Complexes and other annotated entities (2):
- Oligosaccharyltransferase complex B, MAGT1 variant: involved in, NAS PMID:31831667
- Oligosaccharyltransferase complex B, TUSC3 variant: involved in, NAS PMID:31831667

Further genes annotated to more specific terms (23):
- Dhdds (dehydrodolichyl diphosphate synthase)
- Dpm1 (dolichyl-phosphate mannosyltransferase subunit 1, catalytic)
- Dpm2 (dolichyl-phosphate mannosyltransferase subunit 2, regulatory)
- Dpm3 (dolichyl-phosphate mannosyltransferase polypeptide 3)
- Engase (endo-beta-N-acetylglucosaminidase)
- Ganab (alpha glucosidase 2 alpha neutral subunit)
- Ganc (glucosidase, alpha; neutral C)
- Glt28d2 (glycosyltransferase 28 domain containing 2)
- Man1b1 (mannosidase, alpha, class 1B, member 1)
- Man1c1 (mannosidase, alpha, class 1C, member 1)
- Man2a1 (mannosidase 2, alpha 1)
- Man2a2 (mannosidase 2, alpha 2)
- Nus1 (NUS1 dehydrodolichyl diphosphate synthase subunit)
- Pofut3 (protein O-fucosyltransferase 3)
- Pofut4 (protein O-fucosyltransferase 4)
- Prkcsh (protein kinase C substrate 80K-H)
- Srd5a3 (steroid 5 alpha-reductase 3)
- St8sia1 (ST8 alpha-N-acetyl-neuraminide alpha-2,8-sialyltransferase 1)
- St8sia2 (ST8 alpha-N-acetyl-neuraminide alpha-2,8-sialyltransferase 2)
- St8sia3 (ST8 alpha-N-acetyl-neuraminide alpha-2,8-sialyltransferase 3)
- St8sia4 (ST8 alpha-N-acetyl-neuraminide alpha-2,8-sialyltransferase 4)
- St8sia5 (ST8 alpha-N-acetyl-neuraminide alpha-2,8-sialyltransferase 5)
- St8sia6 (ST8 alpha-N-acetyl-neuraminide alpha-2,8-sialyltransferase 6)

GO term: protein N-linked glycosylation
A protein glycosylation process in which a carbohydrate or carbohydrate derivative unit is added to a protein via the N4 atom of an asparagine residue.
Identifier: GO:0006487
Synonyms: protein amino acid N-linked glycosylation
Parent terms: is a glycoprotein biosynthetic process
Child terms with annotated genes: dolichol-linked oligosaccharide biosynthetic process (21); N-glycan processing (20); protein post-translational transfer of dolichol-linked oligosaccharide (1); protein co-translational transfer of dolichol-linked oligosaccharide (2)
